Organism: Homo sapiens
Source: Enrichr library BioPlex 2017
Set type: proteins that physically interact with the named protein or belong to its complex
Resource: http://bioplex.hms.harvard.edu/

Genes (16):
SIGLECL1 LRRIQ1 MRAP2 TMEM185A SDC1 NTRK3 GJB7 CYP2S1 MAS1 CIRSR SLC25A41 CIMAP3 NCSTN CCR1 TARDBP TAS2R7

Gene set: EPHA2
